Set: ARF3
Species: Homo sapiens
Database: Harmonizome dataset Pathway Commons Protein-Protein Interactions
Description: ADP-ribosylation factor 3. ADP-ribosylation factor 3 (ARF3) is a member of the human ARF gene family. These genes encode small guanine nucleotide-binding proteins that stimulate the ADP-ribosyltransferase activity of cholera toxin and play a role in vesicular trafficking and as activators of phospholipase D. The gene products include 6 ARF proteins and 11 ARF-like proteins and constitute 1 family of the RAS superfamily. The ARF proteins are categorized as class I (ARF1, ARF2,and ARF3), class II (ARF4 and ARF5) and class III (ARF6) and members of each class share a common gene organization. The ARF3 gene contains five exons and four introns. [provided by RefSeq, Jul 2008] (NCBI Entrez Gene Database, 377)
Link: http://www.ncbi.nlm.nih.gov/gene/377
Set type: interacting protein
Association: protein-protein associations from low-throughput or high-throughput protein-protein interaction data
Measurement: association by data aggregation

Genes (328):
DIAPH1, ARL1, UBE2N, XPO7, NSDHL, LRPPRC, YBX1, TFG, SACK1D, ASS1, CYTH3, PPIA, B3GAT3, SPTAN1, DYNLL1, SSBP1, SRP72, MDH2, SCP2, CTNND1, RBMX, XRCC6, PFKL, SAR1A, FAR2,
MMS19, HADHB, SRPK1, SFXN1, HNRNPA1, DDX5, NUDC, TPM3, PKN2, PLEK2, RABL6, GAPDH, PGAM1, PGK1, ARFIP2, CCT4, ACP1, PABPC1, RPN2, BACH1, PDIA4, PIGS, DDX39A, BZW1, SCCPDH,
DYNC1LI2, CTNNB1, PARP1, NUDT4, PDIA6, CNOT9, CHTOP, NAP1L4, SGPL1, MARCKS, SLC25A5, NASP, CYTH1, MAFF, HTT, GGA2, RPS3, GFM1, ARFIP1, LDHA, EHD1, SLC25A3, P4HB, SLC2A4, CKB,
HSD17B4, TMPO, ATN1, CCT5, ERAP1, ETHE1, HNRNPAB, AP3S1, ACSL3, G3BP1, TPD52L2, YWHAZ, CYFIP1, SERBP1, TBC1D4, NONO, BZW2, AIP, CHMP2A, TMEM109, DDX39B, COPA, VTA1, PRKD1, DSTN,
VSNL1, PPP1CA, TMOD3, PFKP, CHMP4B, NACA4P, EIF5B, PLLP, CD9, PICK1, SPTBN1, COPB1, DHX15, TMOD2, DYNC1H1, GPI, ITGA4, SNX5, ARF5, DHX9, KIF1C, ARF1, EHD4, ITGB4, UBA1,
ALDH1B1, HSDL2, HLA-H, CANX, PHB1, CCDC9, RALA, HNRNPU, RPS14, IGF2BP2, LDHB, NTPCR, RHEB, RPN1, CCT2, ILF3, FASN, HNRNPD, KPNB1, ANXA5, VPS51, ACBD5, MAFK, SUB1, H1-4,
C11orf68, PDIA3, PDS5A, RAN, HNRNPR, DRG1, RAB6A, ACTB, HADHA, ADD3, DYNC1I2, HSPA5, PLS3, PDZD8, DNM2, CSE1L, MARCKSL1, ATP5F1A, NSF, AP1B1, UBC, FANCI, CCT8, GNPAT, YWHAB,
STIP1, AP2B1, CAPRIN1, CLIC1, POTEE, ARHGAP8, MAPK13, ENO1, UCK2, FDFT1, CUL3, PHLDB1, RAB11A, EIF4A3, PTPN9, ALYREF, CCT6A, SEC22B, MYO1E, SARNP, MYH14, NME1, GGA3, MX1, ARHGAP1,
HMMR, RALB, TFRC, PAICS, ARF4, REPS1, SEPTIN11, ACADVL, ECPAS, TRIM28, TSPAN8, CFL1, PFN1, EEF1B2, SIRT7, MYH9, NIPSNAP1, EPCAM, CLTC, PPIB, STXBP5, H1-2, KRAS, EEF1D, EEF2,
FUS, RANBP1, EIF4A1, SRP54, SEPTIN9, TKT, HSP90B1, PPA1, AHNAK, HLA-A, PITPNB, SNAPIN, TMEM33, TLN1, CYTH2, SFPQ, HLA-B, CALR, CDH1, ADAP1, AHCY, NACA, TAGLN2, COPB2, SRSF6,
STRAP, HNRNPK, EPRS1, CAPZB, ELAVL1, EPB41L2, ZC3H15, DUSP23, MAFG, SQOR, ACSL5, SSRP1, NAA15, G6PD, KIF5B, IQGAP1, PTGES2, GDI2, ITGB1, RPLP2, GANAB, PLS1, SEPTIN2, STARD10, TAF15,
PRDX6, DDX3X, ALDOA, ATP1A1, RRAS, KIF23, ESYT1, TTC39B, EEF1A1, ARCN1, MAPK1, XPO1, AKT1, NUCLEOLIN, FNTA, PKM, LBR, TPD52, LGALS4, SLC25A24, MYO18A, DTYMK, GCN1, ADD1, GOT2,
CPT1A, CDK1, RACK1, CBR1, SRSF1, AGPS, CAPZA1, SLC25A1, PA2G4, CACYBP, NIPSNAP2, CLN3, TRAP1, LLGL2, SEPTIN7, RAC2, LGALS3, ITGA6, SRP9, CCT3, CNN2, DDX1, GGA1, RCN1, LRRC59,
PHGDH, RUVBL2, ARF6
